Compound: PD227295
Species: Homo sapiens
Database: Probes & Drugs

Targets (15):
- POS-1: biochemical pActivity 4.48
- FBXO3 (F-box protein 3): biochemical pActivity 4.55
- MEX-5: biochemical pActivity 4.69
- ALDH1A1 (aldehyde dehydrogenase 1 family member A1): biochemical pActivity 4.6
- FFP: biochemical pActivity 4.4
- KMT2A (lysine methyltransferase 2A): biochemical pActivity 4.5
- TDP1 (tyrosyl-DNA phosphodiesterase 1): biochemical pActivity 4.45
- MAPT (microtubule associated protein tau): biochemical pActivity 4.47
- DNMT1 (DNA methyltransferase 1): biochemical pActivity 5.68
- ALDOA (aldolase, fructose-bisphosphate A): biochemical pActivity 4.2
- POLB (DNA polymerase beta): biochemical pActivity 4.0
- L3MBTL1 (L3MBTL histone methyl-lysine binding protein 1): biochemical pActivity 5.0
- MEN1 (menin 1): biochemical pActivity 4.5
- TGR: biochemical pActivity 5.1
- KDM4E (lysine demethylase 4E): biochemical pActivity 4.65
